Organism: Homo sapiens
Source: Enrichr library lncHUB lncRNA Co-Expression
Set type: genes whose expression correlates most with the named gene across public RNA-seq samples
Resource: https://amp.pharm.mssm.edu/lnchub/

Genes (100):
- DND1 (DND microRNA-mediated repression inhibitor 1)
- TUBB8B (tubulin beta 8B)
- ZNF676 (zinc finger protein 676)
- USP6 (ubiquitin specific peptidase 6)
- ZNF490 (zinc finger protein 490)
- ZNF705D (zinc finger protein 705D)
- UTF1 (undifferentiated embryonic cell transcription factor 1)
- ZFP42 (ZFP42 zinc finger protein)
- ZBTB39 (zinc finger and BTB domain containing 39)
- WDHD1 (WD repeat and HMG-box DNA binding protein 1)
- IL12B (interleukin 12B)
- TERB1 (telomere repeat binding bouquet formation protein 1)
- TPTE (transmembrane phosphatase with tensin homology)
- ARID3B (AT-rich interaction domain 3B)
- VRTN (vertebrae development associated)
- ZNF723 (zinc finger protein 723)
- SLC2A14 (solute carrier family 2 member 14)
- RBMXL2 (RBMX like 2)
- ZAN (zonadhesin)
- DDX4 (DEAD-box helicase 4)
- DDX43 (DEAD-box helicase 43)
- ERCC6L (ERCC excision repair 6 like DNA helicase)
- CLEC4D (C-type lectin domain family 4 member D)
- ZNF98 (zinc finger protein 98)
- ZNF705B (zinc finger protein 705B)
- PHTF2 (putative homeodomain transcription factor 2)
- RNF17 (ring finger protein 17)
- TRIM71 (tripartite motif containing 71)
- WDR62 (WD repeat domain 62)
- OOEP (oocyte expressed protein)
- ERVW-1 (endogenous retrovirus group W member 1, envelope)
- NANOG (Nanog homeobox)
- ZNF729 (zinc finger protein 729)
- MAGEB2 (MAGE family member B2)
- RPL10L (ribosomal protein L10 like)
- NLRP9 (NLR family pyrin domain containing 9)
- OR7E24 (olfactory receptor family 7 subfamily E member 24)
- TSPYL6 (TSPY like 6)
- IQCF1 (IQ motif containing F1)
- C13orf42 (chromosome 13 open reading frame 42)
- NANOS3 (nanos C2HC-type zinc finger 3)
- HERC5 (HECT and RLD domain containing E3 ubiquitin protein ligase 5)
- ZNF728 (zinc finger protein 728)
- ZNF716 (zinc finger protein 716)
- RAB15 (RAB15, member RAS oncogene family)
- HELLS (helicase, lymphoid specific)
- FAM124B (family with sequence similarity 124 member B)
- HYAL4 (hyaluronidase 4)
- PTPN12 (protein tyrosine phosphatase non-receptor type 12)
- CPEB1 (cytoplasmic polyadenylation element binding protein 1)
- TCL1B (TCL1 family AKT coactivator B)
- DMRT1 (doublesex and mab-3 related transcription factor 1)
- DPPA5 (developmental pluripotency associated 5)
- ZNF578 (zinc finger protein 578)
- ANHX (anomalous homeobox)
- PHC1 (polyhomeotic homolog 1)
- PIWIL2 (piwi like RNA-mediated gene silencing 2)
- ZNF492 (zinc finger protein 492)
- NANOGP8 (Nanog homeobox retrogene P8)
- KHDC3L (KH domain containing 3 like, subcortical maternal complex member)
- IGF2BP1 (insulin like growth factor 2 mRNA binding protein 1)
- KLRG2 (killer cell lectin like receptor G2)
- VENTX (VENT homeobox)
- DCAF4L2 (DDB1 and CUL4 associated factor 4 like 2)
- BEND3 (BEN domain containing 3)
- AEN (apoptosis enhancing nuclease)
- POU5F1B (POU class 5 homeobox 1B)
- L1TD1 (LINE1 type transposase domain containing 1)
- WDR55 (WD repeat domain 55)
- LUZP4 (leucine zipper protein 4)
- HDGFL1 (HDGF like 1)
- TUBB8 (tubulin beta 8 class VIII)
- FAM222B (family with sequence similarity 222 member B)
- MSH2 (mutS homolog 2)
- SLC66A3 (solute carrier family 66 member 3)
- POU5F1 (POU class 5 homeobox 1)
- TENT5B (terminal nucleotidyltransferase 5B)
- NSMAF (neutral sphingomyelinase activation associated factor)
- RBMXL3 (RBMX like 3)
- REDIC1 (regulator of DNA class I crossover intermediates 1)
- TET1 (tet methylcytosine dioxygenase 1)
- ZNF534 (zinc finger protein 534)
- DCAF4L1 (DDB1 and CUL4 associated factor 4 like 1)
- TRIML2 (tripartite motif family like 2)
- PIM2 (Pim-2 proto-oncogene, serine/threonine kinase)
- MYBL2 (MYB proto-oncogene like 2)
- WNT8A (Wnt family member 8A)
- MKRN1 (makorin ring finger protein 1)
- ZNF99 (zinc finger protein 99)
- SALL4 (spalt like transcription factor 4)
- GIP (gastric inhibitory polypeptide)
- C19orf85 (chromosome 19 open reading frame 85)
- SPMIP9 (sperm microtubule inner protein 9)
- TBPL2 (TATA-box binding protein like 2)
- PRR23A (proline rich 23A)
- SOCS4 (suppressor of cytokine signaling 4)
- CDC25A (cell division cycle 25A)
- HIC2 (HIC ZBTB transcriptional repressor 2)
- DAZL (deleted in azoospermia like)
- NR6A1 (nuclear receptor subfamily 6 group A member 1)

Gene list: LINC02114
